Organism: Homo sapiens
Source: ChEA3 tissue library, brain
Content: genes co-expressed with the factor in samples of this tissue

Co-expressed genes (300):
OR2U1P RP11-205A8.3 IL31 RP11-136I13.2 CTC-250P20.1 IGKV2D-38 GS1-383H3.6 HSPA8P13 NHERF4 CTD-2014N11.2 KPNA7 AC006483.5 FGFR1OP2P1 RPL23AP90 RPS3P1 CLDN24 CTB-95B16.1 ADIPOR1P2 PGAM1P4 AC117947.1 CTC-457E21.5 RPS23P5 OR2B4P CYCSP11 OVCH1
RP11-157L3.3 VN1R37P PRAMEF31P RP11-647O20.1 MTCO1P17 RP11-460N20.4 RP11-305E17.4 CTD-2192J16.17 STAB2 SMPD4P2 RP4-620E11.4 IHH PLA2G2F UBASH3A AC107083.1 RP11-524C21.1 CYP19A1 PKLR RP1-39G22.4 ZNF233 ACOT1 RP11-325O24.2 INAVA CTB-161M19.2 RP11-12A20.8
GOLT1A RP11-302F12.2 RP11-614F17.1 GLYATL1 MTCO2P27 RP11-160C18.2 FBXO42 GXYLT1P4 RP11-249L21.2 LRRC31 HJV CEP152 NODAL SPTLC1P5 RP11-745A24.3 RAG2 SYF2P2 MOGAT1 FAM209B RP11-335G20.7 MS4A5 NUP160 ZNF586 VN2R19P RP4-713B5.2
ABCB11 ZSWIM5P1 RP11-174O3.1 RP4-809F4.1 ACOT2 RP11-511I11.2 CTH KRT76 CFTR RPL3P5 SETP11 PPIAP14 TGFBR1 ESR2 CCNJP2 DDX10P1 RPS4Y1 RPL36P16 PTCD2 AAAS UBE2FP1 TCEANC2 SFTPD RP11-562I5.1 TFAP2C
RP11-24B13.2 KPNA2 RNF216 DNASE2B RBL1 RSL24D1P8 RP11-87N24.1 TAS1R2 RP11-224O19.4 CCNYL2 ALDH7A1P2 LARS2 GHRH RP11-756A22.7 EIF3FP3 METTL17 RP11-340I6.4 FAM27B ZNF835 RP11-8L18.2 RP11-572F4.1 HNRNPA1P10 EIF1P6 WNT9A ZNF19
ZNF253 PLEKHG1 HMGN1P35 LINC03040 CTD-2583A14.1 RRM1 NBPF10 FAM25G MAGED2 GTF2IP9 SPATA31H1 RP11-59H7.1 ELOCP21 MIX23P5 NRDE2 UTP15 PSMC1P8 GAPDHP40 EEF1GP7 TMT1B NAE1 RP11-572C15.3 GPN1 PCMTD1P3 CREB5
RPL31P20 HBP1 ZNF615 CENPO RP11-3K16.1 TSTD1 DDX12P TUBG1 LDHBP2 RP11-486E2.1 CTD-2530H12.5 ZNF680P1 AHCTF1 USP41P MYH13 RP11-709A23.2 DUXAP7 RNF34 AC079807.3 RPL12P45 BBS4 CTD-2353N24.1 NCAPD2P1 SRGAP1 RP11-586E1.1
RPL23AP37 APTX RP11-479O9.3 NPY2R RP11-1166P10.6 NUP35 RP11-548K12.3 SOX9 BMS1P21 THADA MLLT10 ZBTB35 TNNI3K FPGT-TNNI3K RP3-340B19.5 TMEM106C IMPDH1P10 SEPTIN7P1 RPSAP52 RP11-551L14.7 RP11-16E23.4 RPSAP59 TPI1 TMEM17 HNRNPA1P49
SPMIP10 HMGB1P46 ZNF79 GLE1 OR6K1P THAP12P8 RP11-474C8.5 PPIAP2 DUSP12P1 XX-CR54.1 HSP90AB1 DNA2 CTBP2P7 CDKAL1 EIF4EP5 EDC3 NFATC3 RP11-692N5.2 OFD1P7Y AC093106.6 RP11-52B19.1 LDHAP1 ZNF433 WNT16 LEKR1
H1-1 HTRA3 PSMB5 TBX6 MCM6 LCN1 C8orf44-SGK3 AMBN STOX1 TSPYL5 NLGN4Y EFL1P1 ZNF326 RPA2P2 UBE2Q2P16 CASP3 OR7E162P TNFRSF10D IL27 ZNF839P1 MARK2P4 RP11-442P12.2 SEC23IP FSD2 PDZRN4
RP1-7G5.5 ZNF343 COL4A6 FMO2 RASSF9 CPD CTD-2311B13.10 TRIM26 POGLUT1 CH17-64J14.4 TAS2R9 RAD18 CLDN22 BABAM2 PNPLA1 RP3-348I23.3 RPL23AP50 HNRNPA1L2 RP11-582E3.5 TARS2P1 SYT6 RP11-204M4.1 PLK1 GAPDH POLR2B
AP000593.6 RP1-76C18.1 L3MBTL4 RP11-371E8.2 GPBAR1 CYP4F2 PCID2 FBXW8 SLCO1B3 ADH5P2 MARK2P11 RP3-418A9.3 RAET1K RP11-481K16.2 ZC3H10 SLC51A NDC1 IGLV5-52 RP11-34E5.4 AURKAP1 SARNP SRPRB PHYH MCTS2 HNMT

Transcription factor: SRY (sex determining region Y)
